Organism: Homo sapiens
Source: GenCC gene-disease validity submissions

Genes (1):
- COL8A2 (collagen type VIII alpha 2 chain): strong (autosomal dominant, G2P) PMID:11689488 PMID:15914606

Disease: corneal dystrophy, Fuchs endothelial, 1
Identifier: MONDO:0007637
